Organism: Homo sapiens
Source: TFLink, small- and large-scale evidence (part 4 of 5)

Targets, continued:
ING2, C1R, FAM117B, PLEKHA6, MRPL57, SLC44A2, GOSR2, PTCD2, RTL8B, DDX39A, RRP1B, ATP11C, CLPSL2, CPEB3, PDE6G, COMMD9, CNPY3, CCDC192, SRCIN1, MKI67, RHNO1, OTUD4, IP6K1, PPIH, DNMBP,
UBR2, USP46, SDCBP, UNC5B, UGCG, TXNDC16, PRPF4, NOL3, LIPA, HPGD, NECAB3, C19orf81, CEP295, TKT, API5, TUBGCP3, GTSE1, VWA1, IFNA8, PPP3CA, SERPINF1, RAMP2, MORN4, ERMAP, UBE2G2,
ACSS1, KLHL14, TAS1R3, ZNF487, DCC, UBE2QL1, ACTL6A, CFAP107, ATXN7, AHCYL2, WASF2, TMT1B, CMYA5, UBE2D2, KHDRBS3, TTLL1, MYO19, H2BC17, CLDN16, ULK3, AMIGO1, RNF14, OVCA2, ASB2, POPDC1,
AIF1, TCOF1, RBP5, CNST, EFHD1, NDUFB9, TMEM35B, FAM169A, CTNNBL1, MAP3K1, ZNF540, TMEM14A, CINP, KDM5B, SIDT2, DNAJA2, SOAT1, MGAT1, GTF2F1, TMEM132A, NECTIN2, GNPAT, BCL2L11, MCM6, PXN,
CHGB, C1QBP, CIMIP5, SLC1A7, PIK3R2, PANK4, HARS1, NFKBIB, DCP1B, OR5BS1, DGKE, ASRGL1, TMEM25, CCL2, GLB1, HS3ST6, ADAM15, MYOCOS, TRIM34, NR2C1, NME2, NCCRP1, SFXN3, AGAP6, CSNK1G1,
COX16, B3GNT9, EPOR, BIN2, UPP1, LDB2, MTHFD2L, RAD18, C20orf141, P2RX3, RPL26L1, SEZ6L, GREM2, HSPA9, PLK1, NFIC, PPP1R13B, RND1, MCEE, SLC66A1, SACK1A, BAP1, GALNTL5, DCTN1, BAG1,
BCAM, SLC44A1, ASNSD1, NIPSNAP2, SOX10, LGI1, ITGA6, MRPS15, SDHA, CLEC7A, FOXA1, PABPC4, USP36, SRPRA, TMEM170B, GPATCH2L, EEF2KMT, DRP2, KCNH1, RAB13, TENT5B, NPTX1, KCNA5, OTOF, KCNA7,
UMOD, TTC19, MRPL47, PDCD4, ACTN1, TMEM120A, CPN1, CTRL, CDC42EP3, ZBTB20, AMBRA1, WDR4, TIMM50, XPO4, KMT5A, PLPPR1, RAB40B, GORASP2, PDC, C6orf52, LYRM1, FLI1, ESRP1, SLC38A6, JKAMP,
COMMD6, CHD2, CD27, RPL17, BBLN, LRRN1, CALHM3, TUBB3, RBM8A, CXADR, ERC1, OPN4, SPPL2A, EPHB4, C11orf52, SCN1B, PHF7, TRIM11, FAR1, REEP3, TULP3, ASMTL, CLP1, STX18, S100A12,
AGAP3, IL3RA, CBX8, PREB, NUP107, EXPH5, NLGN3, APOH, MUC12, STRC, PHF8, NPDC1, IER3, GSN, ZNF675, APLN, TCIM, COL19A1, PCDH20, OR9G4, MRPL24, NASP, MAP6D1, FXYD3, AASDH,
GMPR, IL12A, CTBS, AP5M1, ISCA2, CIMIP1, ZXDB, DLX4, SLC7A6, SLC15A3, SLC6A9, SUN5, VIPAS39, MACO1, SLC22A15, BATF3, AOC1, WDR77, NFKBIA, ATAT1, SNX32, SRP54, C5orf46, MCM10, GNAT1,
COL25A1, FAHD2A, WWC3, RNF217, FAM167A, GLRX3, C1orf116, KGD4, FRMPD3, LRRC58, MYOM2, RAP1GAP2, CFAP77, PTPRR, EFHB, IL27RA, TDRD12, FN1, IQGAP2, SLC44A4, TP53I11, TC2N, FOXL1, USP20, ZNF569,
HFM1, FGA, CREB3L2, PACRGL, ANKMY1, TRAPPC8, KRI1, S100A11, TTC22, CACNG6, TIMP2, GART, CALHM6, SERPINH1, ACOXL, ZEB2, KPNA6, REEP4, TRAJ44, ZNF300, SLC25A10, TMED9, ZNF827, ARHGEF16, TGM3,
METTL26, BTN3A1, RBM4, TPR, MRPL17, RSBN1, MYO18A, CORO6, TMEM64, RNF135, CLDN7, OR10G8, KCNMB2, CFAP144, SMPD3, RIMBP3, LRRCC1, PLBD1, SYNC, MSH4, NT5E, JOSD2, YWHAE, CASTOR1, RFC3,
GPN1, IFNL4, ARCN1, KIR3DL1, AKR1C3, PPAT, SLC43A2, SFPQ, SCD5, MAD2L1BP, WDR38, WASF3, RAB17, PRR4, DSTYK, YPEL5, GALNT13, OSBPL9, NCAPD3, KAT7, MYO1G, LKAAEAR1, CCDC122, ABCA7, TRAPPC1,
ATP5F1E, SLC6A14, GMPR2, CADPS, NOS1, DCDC2, ITGAE, POLM, UNC13C, NMRK1, GGA2, CTCF, AOAH, WBP2NL, ELOVL4, TRIM13, TMEM87A, CCDC82, ZNF551, RBM44, ZNF528, LYZ, SLC22A10, RAB37, GOSR1,
R3HDM2, GALNT3, RXRA, ZNF407, SLC52A2, ZNF577, PROC, TJP3, MOGAT3, HTR1A, FBXO21, CD53, NOAZFP, C9, TRABD2A, BTBD19, COX8A, CENPL, TTLL2, IGLV7-43, TEN1, PAK1, INSIG1, SERPINA10, CAPZA2,
HSPA4L, ZNF345, FAM24B, ZNF324B, SLITRK3, MYBL1, TNFSF4, RRAD, VXN, STK10, MMP19, DKK2, SYNM, HTD2, AIFM2, SLC18B1, MED24, RBP1, TMEM98, NRDC, WDR86, FAF1, DNAJC30, PDK1, RALY,
CISD2, NOL8, WDCP, H1-0, MUCL1, DYNC1LI2, C18orf32, RAB30, COPS9, HAUS5, SLC25A30, KHSRP, ARHGAP10, C9orf152, SUSD2, CXCL8, ANKRD53, CFAP61, C15orf62, MEAF6, C4BPA, ZNF837, ZFP91-CNTF, ACKR1, KRTAP10-6,
VMAC, C22orf42, ZNHIT2, TMEM238, DHRS1, FMO2, PRR18, GALNT17, LRRC47, NSUN5, ZNF32, SAXO1, SUPT6H, ANXA1, EIF4G3, CHAD, ZFP90, C10orf67, TMEM248, CFAP54, UBA52, GGPS1, LAGE3, C19orf12, ZNF786,
MEOX1, TCHP, CNN1, TEX261, TP53RK, TBCE, LXN, ISG20L2, IKZF2, HEMK2, RPL6, MRPL2, SEC14L5, CSF2RB, PPFIA2, SLC4A1, DICER1, KIF15, OXT, NPIPB15, COL12A1, XPO6, HNF4G, TMEM121B, SLC22A14,
FAM221B, RAD51B, C8orf44, CCDC194, NUDT16, KCNAB2, NACC2, UFM1, CLTCL1, NLRP2, GORASP1, AP1S3, PGM1, ANKDD1A, IFNAR1, MYOZ3, CEACAM1, NHERF2, SCUBE2, MRS2, MAPRE2, FGFBP2, HPS4, SGPP1, TTR,
SLC38A10, AGR2, HTR7, STIP1, ITCH, FAM13A, LZIC, LATS2, CYB561A3, CYP2F1, ZWILCH, NDUFAF6, SLC17A4, MSANTD4, KPNA4, ERLIN1, KIF23, HYI, MSTO1, SEMA7A, HYKK, VPS37B, XAB2, LMTK2, TIFAB,
ZNF414, HNRNPL, ZSWIM4, EPHX2, FBXO16, GJC3, MOSPD3, OPCML, RAC1, CNTRL, CYC1, C17orf113, STAM2, NOC2L, SEC14L2, PIERCE1, DPYSL2, SLC2A9, CRY2, TTN, SAA2, FAM50A, SRD5A1, KLHL5, OXLD1,
GZMB, SLC22A5, TEX2, PNISR, GPR158, STAB1, CD72, LONRF2, HNMT, BIN1, STX1A, MCM2, SRP19, PVRIG, ARHGEF2, LILRB1, PHC2, SLC5A10, NHLRC1, SLC31A2, TMCC1, PROM1, STK26, WDR1, LINGO3,
NYX, FRMD8, TLE2, GOLGA8A, PTTG1IP, CCDC34, FAM86C1P, DHDDS, C1QTNF3-AMACR, ERP44, ACADS, COL9A3, CALCOCO1, SLC6A5, CENPN, TRIM55, GTF2IRD1, KNL1, USP47, A3GALT2, ACSM2B, LSM12, SHC3, GOLPH3, HAGH,
C19orf85, ITGB1, GANC, SIGLEC9, KCNK6, SNRNP35, NT5DC4, HIPK3, DDX49, PEX5L, PM20D2, HCFC2, PSEN1, PKD2, SLC35A4, YOD1, MXD1, ITGA2, MAST1, MPV17L, UQCRFS1, CTRB2, TMX1, SMIM18, TRIM54,
CHKA, TMEM42, OAZ1, PLIN4, CREB3L3, SSRP1, PEF1, TSR1, TMEM59, TRPM8, FSTL5, LCAT, SKOR1, CLEC2D, RPL24, PPP1R7, OCEL1, GNAL, GLB1L, TCN1, PRDM4, SP9, SPMIP10, CGAS, ERBIN,
ABLIM2, MYCT1, SNCAIP, PPFIBP2, ACD, DGKZ, ARNT2, PFKP, DTNB, GRAMD1C, EYA2, HSD17B11, SLC16A1, ITGB1BP2, PSMD10, GYS2, MAP2K6, TIGD3, DEFB124, CENPF, CCDC25, RC3H1, ZNRF3, SRM, SBNO1,
GTF2H5, SMIM10L1, LDLR, GUCD1, ADAMTS12, ELP4, MAMDC2, BRPF1, CCDC110, ERICH1, NFATC3, CTPS2, TMEM106C, GPR176, HSCB, ZNF707, SCRT2, FZD8, FTO, CHAT, ZNF202, SPEN, GDAP2, ECHS1, CIAO1,
ZNF571, MYPN, FSTL1, ZNF484, NPEPL1, ATAD3B, HERC2, TRPS1, CCDC86, LIME1, METTL15, COA3, SGO1, PNOC, BEND5, TMEM244, MAK16, BBS1, SLC71A1, WDR62, APOL1, IL12B, BLVRB, MKNK1, RUMY2,
GALNT7, DNAJC11, MORN2, PRKAG1, TINCR, SHF, EIF3L, DMWD, ETHE1, RPL15, SLC2A3, RASGRP2, FEM1B, ARMH4, NCALD, FGFR1OP2, HDAC10, BCR, TBPL1, PDHA1, EPHX4, TNC, TP53I3, BRINP3, TRAJ23,
ZNF653, KCNN4, TSTD2, TMEM175, HIGD2A, GAK, RIPOR1, RPL26, COX6B1, C1orf198, ALG11, CSTB, SCAF1, SYCP2L, VCL, GK5, CORIN, TAF7, RORC, REXO1, RNF144A, PTGFRN, DNAJA4, ZNF585B, SLC26A11,
DERPC, BCL2, RASSF4, EXOC2, MFSD11, C1orf159, AGK, PDIA6, EWSR1, FGD6, CES4A, UROD, SPIN1, YWHAH, ST18, SH2B1, MED1, PDCD2, ARL13A, TTC8, FIRRM, FNBP4, GCLC, GPATCH2, IMPA1,
MEFV, MPZL3, TWSG1, EPHX3, ATP5PD, CDHR1, HS6ST3, TNFRSF12A, TIMM9, NDUFAF4, HOMER1, XRCC6, MRPL20, NSUN2, MRPL44, AP5Z1, OR13J1, ENHO, FREM3, TMEM109, LRBA, ZNF33A, CD82, CHMP4B, NRIP3,
ZDHHC17, NELL2, PHB2, BICRA, NHLRC4, MACIR, DUSP22, C1GALT1C1, TRUB1, DUS3L, LETM2, CUL2, CEBPZ, ZNF844, SLC2A14, UBE2O, PCDHA11, CDHR4, FAM229B, GBGT1, LHX4, SERPINE1, ASB3, PMFBP1, CCDC8,
SDF2, RNF123, CCDC24, PRDM7, GPNMB, BCCIP, TRAJ10, EBNA1BP2, ZNF546, FOXP4, C7orf57, CRYBB2, PSMD11, TTC13, EHD4, PHIP, HEBP1, PPT1, C14orf93, ACTL7B, CSRNP1, MFAP2, TRIOBP, PMS1, EPHA10,
AIM2, MC3R, NOTCH1, CCDC142, CTDP1, RNF43, MIDN, GSTO1, CDH13, BRK1, GNB1L, EPS8L1, UCKL1, PEX11B, LIPT2, FBXL2, ESRRA, TRPM3, RMI1, PRTFDC1, PDSS2, AP4B1, GPD1, MALL, TECTB,
PHF1, FAM110A, NDRG2, ZBED5, LCN12, NFU1, MLLT3, UBFD1, RPA2, FBXO47, CDHR2, MYRFL, PIGF, SLC35F5, NUP153, NCEH1, DEXI, ZNF501, PGLYRP4, S100A6, BTLA, IPCEF1, NANS, HEATR5A, ABCF2,
NAP1L1, ZNF691, PPIL1, ERVFRD-1, HAPLN3, RFC4, FAM184A, KRT15, STEAP4, AAMP, TRADD, CACNA1I, TMEM183A, RASA4, ODR4, MUC20, CTHRC1, STX16-NPEPL1, PHF14, TAGAP, MYO5A, CALR, MAP7D3, KRT6A, LTB,
ZBTB38, SRRT, HDGF, PICALM, HTR3D, BLOC1S5, STK39, MRPL53, MYOM1, POLE4, LCK, EDDM13, NTNG2, IFIT5, OXNAD1, TBC1D7, LZTS2, FZD2, KRTAP10-10, SENP8, PTGS2, CLDN6, CALB1, DYRK2, AFG1L,
FAM120A2P, RNF44, MEGF9, BAD, MAN1A1, XRCC4, DUOX1, ZFAND2A, SELENOP, APPL2, SEPSECS, RPP21, HSPA13, SRSF2, DARS1, RTL8C, PTPRM, MTMR12, DDX25, KRT18, GRK4, IFNLR1, TIMM23, RPL27, SEPHS1,
MRPL36, CEP19, KRCC1, RBIS, CACNA2D2, RNPS1, CCDC57, TOMM5, ABHD14A, MATR3, TMEM131, NSD3, ST8SIA6, MYO1A, KLF1, TNS4, HGFAC, ASB13, MPZL2, MSANTD2, RNGTT, NFYB, PYGB, CDC20, RRP15,
OR1M1, CCDC144A, FYB2, PRRX1, EPSTI1, AFF4, SNN, SLC14A2, NSMCE2, LHX9, SYVN1, ABCB5, SNORC, ATPAF2, SEC22A, STT3B, KLHL41, TNRC6A, MTOR, ABCA3, MCF2L2, UFC1, EPS8, PDK2, JMJD6,
SYS1, PRRT1, ZNF286A, HPDL, IFNL2, DNMT1, MRPS35, CDKN1B, LASP1NB, CCP110, VPS16, SPTBN2, ZNF774, QSER1, ATP6V0A4, TAF9B, OR2K2, ASB9, DNASE1L3, USP29, ZSWIM5, GLYATL1, CHCHD5, NOSIP, TRIM15,
H2AZ2, C7orf25, DNAJB9, MCCC1, GTF3C6, C4BPB, AP4S1, CDCA4, CRNN, GPC1, MAPKBP1, STRBP, SHOC1, OSBPL5, CEP20, CDC42BPB, NMT2, LST1, AQR, ZNF343, CFAP410, SOBP, BHLHE22, BZW2, DNER,
PCDH15, NRSN1, CHRNE, PCDH17, TTPAL, ZFYVE28, AGMO, NUDCD1, RYBP, UBQLN2, SEC24B, PSMC3IP, PRICKLE4, ISCU, HAUS2, SYNDIG1L, LRRC74A, LTO1, CHORDC1, DACH1, STIMATE, RPS6KA2, NAT8, ZNF516, INTS9,
RBM43, WDR91, RNF183, TSTD3P, ZNF672, ROCK1, PAX5, SERTAD1, PIKFYVE, ZC3HC1, SLC26A6, EOLA2, R3HDML, ZCWPW1, SLC1A5, DPRX, PPCS, COMMD10, LRP5L, TFRC, HLA-DPA1, IQANK1, DMBX1, PLD5, DNAH6,
GNB2, DEPDC1B, GSE1, LRRC61, FBLL1, KBTBD8, CIB2, XPR1, ANKRD39, TXLNA, MPP7, CTSK, LSM8, FRMPD1, PCDHB8, ARMC1, SPCS1, BCL11A, SIAE, IGF1R, KRABD4, FBLN2, RAB39B, PSMD12, FES,
H2AP, SLCO2B1, TAF11, TSPAN4, C1RL, GPR26, DNAJC1, GLYR1, PUS1, FASTKD2, DGKH, FHIP1B, TRIM63, HAUS4, PLEKHA2, MPEG1, EFNB2, CSNK1A1, LTN1, SPINT1, IGSF9B, TLE4, FLAD1, TRIB1, USP10,
CIRSR, GTF2A2, C19orf67, FAM3D, DPAGT1, MAGED2, BARHL1, OSBPL1A, YBX3, RFC1, VCAN, PTGR2, TOP1MT, IBA57, NCKAP5L, KLRC1, NLRP1, KIF13A, PWWP2A, TOM1L1, U2SURP, SLF2, OXTR, P4HA2, SNX30,
EGR1, HJV, SNIP1, SPRYD3, CYP2A6, SPECC1L, TMBIM1, INTS4, RPS25, POLE2, NDST1, CENPK, SAE1, DDX54, RELL1, MOSPD2, USP8, BRD2, NUDT5, TMED2, GNG7, TYW2, RANBP3L, SEMA4C, ICE1,
CXCL2, ROBO4, ACY1, CDH9, DGUOK, TSR3, MYPOP, PIK3R3, TRIM67, DNAJA3, MAP3K2, ZBED8L, SEMA3E, ZNF225, DPP7, WWP1, TMOD2, DENND1C, SLC1A1, ERCC4, TNFAIP8, GAL3ST2, FXYD5, FTCD, EXO5,
REEP2, BIRC6, TCAIM, SLIT2, LRRC20, CELA3A, ZNF562, RPGRIP1, KLHDC8A, RECQL5, GPR146, GPR63, G0S2, MCTS1, KAAG1, FMO4, RCOR1, DSN1, ANKRD55, PGLYRP1, STATH, KAT2B, SLC9C2, KIAA0319, BKGD,
ANKS3, ALDH7A1, FBXL12, SMARCA5, ZBED8, ABL1, POLDIP3, COL27A1, MUC6, NUP35, SHISA7, ETNK1, PPP1R15B, CIDEC, NIT1, MAMSTR, RMND5B, HSD17B6, CACNA1A, ZNF580, CLPTM1, DKC1, WASF1, IRF8, OLAH,
CCT7, HK3, ESD, PPP1R1C, NLK, NR4A2, DOC2B, SEPTIN14, ITPRIP, TOR4A, RPL19, RPL38, WDR76, ICE2, TGOLN2, MYT1L, MBOAT1, PGK2, MACROH2A2, EHD2, SRRM1, CDHR3, PIWIL1, GALC, LY9,
MBOAT2, XKR6, LRP1B, PHYHIPL, KYNU, GPLD1, NUP160, MKS1, WDR24, NDUFS6, COG6, ZNF670-ZNF695, OSBPL8, ASB15, TYW1, NEK4, WDR19, UBXN2B, PCNA, RBM7, LHFPL6, IDE, OGG1, GEN1, AFM,
DENND6A, SENP3, ALDH1A1, PRDM15, ZDHHC23, PSMB9, FOXRED2, SMIM10L2A, TENM2, UST, FUT7, ATP13A4, EHBP1L1, CBFA2T2, NDUFS4, S100G, THTPA, FANCB, CLVS2, ZXDC, TYROBP, ANKRA2, ENO3, KRTAP9-2, LYL1,
TMEM135, PDCD10, PTEN, PCF11, CTNNA1, EIF4ENIF1, CD48, RPIA, LRRIQ3, TTC21A, ATAD5, C12orf56, ANKRD28, TSPOAP1, SOX30, SH3BGRL3, TTC38, SORBS3, DUSP12, TLE6, NRSN2, DCT, TRIM14, TREML4, SLC4A1AP,
PAGE2B, CABYR, SERPIND1, UBE2B, GAPDHS, RAB23, SEC14L4, TMIGD1, DNAAF5, GGN, NSG1, DMAC1, TPI1, TMEM40, ABHD4, DENND5A, SERPINE2, MYOCD, EFHC1, GIPC1, SLC16A14, TMED3, TNFRSF9, ST7, ERCC6L,
ZSCAN9, RAI1, TTYH3, SHLD1, CDC73, EN1, TVP23B, CALU, TRAK2, CLASP1, EGFL7, DNAJC17, OTP, NUP37, CHST12, TRIT1, GPR153, PMF1, NFX1, GLTP, TMEM126B, NBR1, MTX1, TMEM254, SREK1IP1,
SNX1, LARS2, RLF, CYTH3, BPIFB3, ZNF267, MMP1, TRAPPC5, THG1L, LRRC24, AKTIP, MAT2A, ARFGAP3, LDLRAP1, CSMD3, SYT15, PSME2, FOXL2NB, NR1H4, RDH8, E4F1, C3orf86P, DRC10, QSOX1, PRH1,
TFAP2D, CYP2B6, USP41P, PRKAG2, SLC7A10, PPCDC, COLQ, PNP, TTC5, TMEM39A, PPP6R2, GPALPP1, NDUFA13, FAXDC2, SPOP, MTHFD2, NOP2, CCDC106, ATP1A1, TPCN2, STC2, TFAP2E, MAPDA, CAMKV, NPFFR1,
CITED4, NREP, NELFCD, ING3, IGSF10, C10orf90, SENP6, CEP83, PPIB, BRIP1, LMOD1, LPO, ABCG4, SPCS2, ANKRD20A4P, TMSB4X, UBE2J1, ANXA13, CENPW, ESPNL, MTMR3, CRB1, ZNF627, TRIM40, MTA2,
HAS3, SACK1B, TUFT1, PCP4L1, ELOVL7, SMPDL3A, EBLN1, VAV1, NLGN2, TBP, MSANTD1, MYDGF, GPR107, SRSF1, THBS1, UBXN11, AGER, MIEN1, SENP1, WNT1, NUP85, UQCC5, THAP3, TBX18, PAOX,
CABLES2, CCNQ, H2AZ1, KCTD17, H2AC14, NOD2, GTPBP3, POLR1F, VMA22, PIF1, BRME1, TMEM164, IL6ST, DPF1, KCNIP4, IRF3, FDPS, OR2S2, LAMTOR5, C11orf65, E2F2, GOLT1A, NEU2, CDC50B, KICS2,
YIPF7, LAMB1, MADD, FDXACB1, ZBTB7C, CLIC1, EIF1AD, RFX7, MFAP1, OSBPL6, YLPM1, ACADM, MLLT10, F5, DNAJB12, GAR1, DCUN1D2, GLRA2, FRY, MBD2, PLA2G2D, SPAG9, CEP63, C16orf86, NFAT5,
A1CF, ABCC3, TMEM168, PLXNB1, CHRNA7, LHX3, PNPLA8, HMCN1, DAZAP1, RBFOX1, MARCHF7, SCFD1, FCHO1, SLC35A2, TSPAN17, NCMAP, NSD1, KDM4D, LPAR6, RCC1, CDC25C, CCT3, LSM2, ZNF628, SMR3A,
SPHK2, BLOC1S4, IRS1, CD276, MED6, DDX42, SCRN1, TRIM36, ADPRHL1, STX7, CRK, FAP, ACP3, CACNA1S, UBE2K, DNAH8, TRPM2, STX6, RPL31, NCBP2, HPS6, MYO16, VPS33B, PES1, PPP4R1,
RHOT1, RNH1, RPN1, FLT3LG, SLC6A16, YRDC, STXBP4, MS4A5, SMPD1, APOA2, SLC6A11, PPP1R21, TACR3, IMPG1, FCRL2, MUTYH, SNTB1, MID2, PFAS, SMIM10, ATP7B, FANCI, ZDHHC20, EIF4EBP1, ZCWPW2,
TCF3, SIK2, GLDN, PEPD, TRHDE, GTF3C4, SLC41A1, DZIP1, WARS2, RRM2, ADAMTS20, GGCX, KEL, KIRREL2, RAD51D, LCN1, INHBC, ING5, ASPDH, KLHL3, POM121, SRR, ZNF415, ARL14EPL, POLR2J3,
GCNA, SEMA4D, UHRF2, GABRA2, MTHFD1L, BABAM2, NKAIN1, UBC, ESRRG, GYPA, TMEM161B, MARCKS, MMP28, ATF6B, HEXIM1, CLRN1, STXBP2, TIPE2, HSDL1, HCK, GDF7, CLEC2B, ZBTB47, ZNF212, ARHGEF10L,
STT3A, ATP5MG, WNT9A, ECT2L, ZNF490, SGPL1, FGF20, ATP6V1G2-DDX39B, MED26, GSR, MBNL3, FBXL17, EMC8, FREY1, NRBP1, KCMF1, PTPN12, DOP1A, CCDC159, STAG3, PHF2, CUL1, SETDB1, NYAP1, APOBEC3B,
HHAT, BLTP3B, NECTIN3, LIG3, CRB3, OPALIN, FAM216A, STAP2, IPO8, TXNL1, DNAJC6, DENND2C, PDP2, SEC31B, ACAA2, ZNF7, SMAGP, LMOD3, TLCD2, PTMA, CDC37L1, CEBPB, KANSL1L, FGD3, DNTTIP1,
ADRA1A, RBCK1, GAA, PDSS1, TAF5L, CNTFR, ERCC8, ZGPAT, MEP1B, ZNF211, SCNN1G, TMEM141, DESI2, NECTIN1, SGSM3, KLF9, KLF12, GTPBP1, EIF3D, GFAP, PPME1, KDM2B, CATSPERG, RPP40, MTBP,
ASF1B, SESN1, RPS4Y1, TCEAL4, STX4, SLC37A1, GIPR, ISY1, VTCN1, KCNK3, ZNF843, RIMS3, TOP1, ANK3, AZI2, CYP7A1, SOWAHD, HNRNPM, FKBP2, SLC22A7, SURF6, CUL4A, ELAC2, KLHL9, PSKH1,
CCND2, DUSP21, WAPL, FADS3, HNF1B, CMTM7, CDNF, ARHGAP18, BLOC1S6, PARP4, SULT1E1, BCL2L10, MGAT4A, ANKRD62, VRTN, NUDT18, FOXD1, CRELD1, PDZD11, TRAF5, C1QL4, NEDD4, TAF1A, ADPRH, NPTX2,
PLA2G15, CEP350, CSMD2, FAM227A, SPG7, BSN, NOS2, DFFB, MARK3, BAZ2B, CLTB, SMC6, ZSWIM7, CACNB4, BORCS6, TUBA1A, ALAD, FADS6, DNM1, STYK1, SOX5, PLB1, PCSK1, TSLIG3C, ZNF316,
NOB1, TRIM35, SFT2D1, TRIM52, USP35, ZNF432, MSH6, DIP2C, TMEM132C, RALGPS2, BMI1, C1orf53, TASP1, POLR2M, C21orf91, AP2A1, RPGRIP1L, OSCP1, SFTPD, HAO1, CAPN13, TTLL5, SRRM3, VPS26A, CNNM3,
PHKB, STX17, ZNF324, FABP3, EXD1, AKIP1, GAD1, CHRM2, CANT1, ERCC5, PHAX, TCP11, SVEP1, APOBR, HNRNPH1, PSKH2, SLFN5, ZNF420, SRGN, CCDC27, TSEN15, ASPM, WDR43, PMM1, FERMT2,
MUC5B, SOX8, MUC13, SCAF4, CNN2, SPOUT1, CHCT1, PFDN2, CLSPN, HGF, GATA2, PSMD6, CLTA, EPHA4, NTRK2, MEAK7, GNAS, ATAD2B, TIMP3, DOCK1, FOXN1, RNMT, ZNF536, CCNP, BNC1,
LSMEM1, CLEC17A, SMPD4, THOC2, CMTM6, KNTC1, POLE3, PASK, RAVER1, KRIT1, LARP4, DNAJC10, ASIC3, DKK1, SLC35G1, PJA1, ZNF592, DAGLB, RPL5, HDX, HLA-DRB5, AKAP1, LY6G5B, RPLP0, MTAP,
GNG12, SBSN, ST6GAL1, TGFBI, TIMP1, EGFL6, FAM222A, MOB3A, MAST3, POLG, ARHGAP25, IDH2, ENC1, SLPI, ACSBG1, TSPAN3, SLC1A3, SIDT1, FRRS1L, LMLN, VNN1, TPRG1L, CIT, PANK2, GRAMD1A,
NAA50, ENO1, HERPUD2, FAM135A, COPZ1, APOE, MAPK15, NMNAT2, TIMM10, PRF1, AKR7A3, DAP, CDC42EP5, KIF27, CERT1, EPB41L1, AOPEP, FBXO17, NDUFA6, ANKRD42, CCDC63, HNF1A, ADNP, PPP1R3F, ISL2,
MEOX2, SLC17A1, XRN2, SUB1, LRRC9, ATP5PO, ADAM12, SDF2L1, AXDND1, TEX19, STAG1, MVD, TKTL1, ZBTB17, DCAF16, ID2, PIN4, PGAM5, FIZ1, UBE2H, NPB, MICOS10, CTTN, ADAM18, TTC17,
KEAP1, NXPH3, MPND, REEP6, GALNT14, JPH3, CTF1, MED25, FBXO5, SPESP1, ENOSF1, CHST6, PCBP1, AVPI1, FOXJ1, PKD2L1, APPL1, BFSP1, H2AC4, DIS3L2, ATP1A2, ULBP1, CHMP2B, STYX, PSMB1,
CDK20, BRAF, H1-6, RNF141, RPAP2, BCL2L14, SULT1C2, TMEM50A, SEC63, SLC43A3, MAGI2, ELAVL3, PRRG1, BCAP31, GDF15, KIF21A, AMDHD1, ASF1A, NUGGC, SMCR8, STARD8, MAB21L3, ZNF428, NFE2, MIEF2,
DPP4, RNF167, DYNLL1, PARVG, C12orf76, DGCR2, NUDCD2, REP15, SLC6A18, PSD, RAD17, TIGD2, CD47, GALR2, GRAMD2A, YTHDF1, FUT2, SELENOW, NAGLU, SIRT2, GUSB, SURF1, HYDIN, RBM39, RGP1,
APP, TANGO6, SNRPA1, PSTPIP1, ITGA5, MRPL52, SIPA1, GRIK4, IL2RG, PGS1, MDS2, ACTRT3, UBN1, CSTL1, PERM1, ERCC2, SYT12, PTPN22, PTPN6, SCN7A, HNRNPA2B1, FBXL7, PEBP4, KANSL3, OPN1LW,
BICDL2, TOR3A, ZNF655, CES3, RAB32, RTTN, SNW1, MINDY4, MYH15, HRAS, NT5C3B, ADAT3, OR11H6, EIF6, MARCO, NKIRAS2, ICAM2, UBASH3B, TTK, CCDC88B, YEATS2, C11orf86, DEPDC1, LOXL4, TTLL7,
CLDN22, DUSP19, TUT4, SVIP, PKP2, ADAM21, TRAJ6, TMEM201, SRCAP, CBLN2, ATP5MC2, SERP2, GABRR1, XIRP2, SLC25A24, USP54, TRAV9-2, SLC25A22, CD320, EPC2, ADGRF3, RPS27, TRIM27, MPHOSPH8, PRXL2A,
OPRD1, CDC14A, LBX1, IMPACT, C1QTNF1, FUT8, TOGARAM2, TDRKH, KMO, OSM, PNPLA2, PLCD1, ATP7A, TMEM105, PPM1A, SASH1, LINC03040, SPIN4, MMP11, CNOT1, U2AF1, RAMP1, XDH, RNF149, LEF1,
BICD2, MTRES1, ZNF24, SETD7, ANKRD63, SF3B1, FAHD1, CHLSN, VWA3A, EIF1B, SYNCRIP, UBE2G1, UPF3A, CEBPE, NPL, RBM14, MRPS5, PTGDR2, IKBKE, AHR, MIOS, TEKT2, BPIFB4, MSRA, FAM193A,
FAM156A, PADI2, SAP18, DDX31, SACM1L, MTA3, NCOA4, IMPDH2, ST6GALNAC3, TNKS2, OCIAD2, ILKAP, LDB1, P2RY13, GSPT1, MYO9A, MRPS22, WDR26, TMEM38B, COBLL1, TBC1D5, UQCC2, NUP214, PLEKHA1, SLC25A32,
GNAQ, SLC38A4, AQP8, ZNF444, ZNF576, ARSI, PI4K2B, IFFO2, CDH10, LZTR1, TRAPPC9, HJURP, RNASE13, UTP3, PAFAH1B3, ZMYM2, ZSWIM3, ZNF84, TBL1XR1, CLRN3, GFI1, MT-ND2, USP30, NVL, PLSCR3,
RPS29, EIF2S3, BMERB1, PLCXD2, MATCAP1, MAP1LC3A, LIMA1, DUSP4, BMP4, LRRC71, CYRIB, PGBD2, SPEF1, IFRD1, FBXO48, MAMLD1, ZNF763, FBLN5, NPHS1, IFNA2, NEURL1B, BAG3, MED16, URB2, ATP6V0A2,
CUEDC2, TMEM26, COX10, RBM17, LETMD1, TICAM1, TAF13, DCTPP1, RAB3C, MPZ, HCN4, ABCB11, SHCBP1, LYSET, CRPPA, TMEM147, CAMKK2, ZNF385A, MT-CO2, CCSER1, WBP4, AMPD1, BHLHE41, ECT2, SGK2,
CAMSAP1, SUGT1, MAML1, SLC34A2, TP73, RANBP2, PPIL3, ZNF567, RPP14, FAM107B, GRB2, PRXL2C, PVALB, CHFR, ERCC6, KIF7, SERPINB4, DNAJC24, POLR1G, MOV10, FANCC, CARD14, LRFN5, FBXW11, C2CD3,
BCO2, AQP11, ETV2, LRTOMT, TSPAN1, PIP5K1B, PRSS36, GCK, EMC2, ORC6, SLC45A4, SIN3A, COA6, RASGRP4, KMT5B, GPHRB, CD300C, CEACAM16, PIGG, EIF2B1, CUX1, SLC29A3, PRSS16, OR6P1, CNTN5,
GLRX2, PMM2, DUSP26, ARHGEF6, IFIT2, DNAJB5, WDPCP, SNRPC, DYNLT1, PGAP4, ELF2, TANC1, YJU2B, PRSS27, GNPDA1, PNO1, TANK, RDH13, ABCC11, USHBP1, HINT3, RIOX1, GNB4, ZNF790, MRTFA,
ZNF23, NINJ1, KIF20B, MRPL23, CDC42BPG, CARD16, GLT8D1, JTB, FTMT, TSPO, ZNF134, ITGAX, ELF1, DNAJC5, AGBL5, SAMHD1, CALY, PTPN18, S1PR2, ATF1, USP1, HLTF, ASPHD1, CCDC80, SLC22A2,
TNFRSF21, NOD1, MARCHF11, TSEN34, CERS4, FBXO32, AKAP17A, MYBL2, SLC25A46, CAP2, METTL17, GEMIN2, EIF2AK4, OSER1, EDARADD, AP2S1, SLC23A1, GFRA2, ZNF394, ZNF717, SPTLC2, TNFRSF10B, BST2, EGLN2, SH3TC2,
BCL3, SCRN2, PRR3, EPS8L3, SACK1H, OAS3, GRM3, TNNC1, HSPBAP1, LRRC49, MTMR14, SORD, SCG5, PNPLA6, TFAP2C, STS, TDRD10, TOP2B, PPP1R36, BET1L, OR6S1, CD55, MAEL, HHIPL2, ZNF34,
SCRIB, BICRAL, KRTCAP2, BAHD1, CRTC2, MRM3, NAB1, GDAP1, FNBP1L, PCIF1, TSNAX, CSRP3, BPIFB2, COQ9, CENPM, SLC48A1, ARHGAP32, ASPH, GPS1, PCCB, GOLGB1, CCDC28B, OMD, CARHSP1, PAFAH1B2,
WDR47, ZHX3, DACT1, TMEM143, LUC7L3, TJAP1, NIPAL2, ALDOB, HHIPL1, SGCE, RBM20, AP2M1, NKAP, LIPH, ZNF622, DCLRE1C, OSR2, OLFML2B, SUSD1, PXK, H2BC14, FKBP1B, PDCD6, FCGR1BP, MAPK8IP3,
SOX13, RHOBTB2, FMN1, TIPE1, F13A1, BFSP2, FUS, PRCP, RAB20, BMP6, COMP, SLA, IL1B, MBOAT7, LRRC25, ZMIZ2, EIF4H, C1orf87, TNFSF14, XPNPEP1, FAM177A1, IFI35, ATG13, ALK, HSPA5,
HAUS6, UTP20, AVIL, ATP6V0E1, NALCN, GPER1, SPATS2, ZNF467, RAB11B, PSMB3, APOLD1, POGLUT1, VIM, NFATC4, GDF6, LRP12, INCA1, DBR1, KIAA1328, PTPRD, ALDH1A2, PERCC1, PPAN, SERINC5, FRA10AC1,
CTDSP2, TMEM89, ZNF621, JAM2, EIF2B5, CC2D2B, MTUS2, SYN2, NLE1, TRIB2, FIS1, TCTN3, MAP3K9, SPSB1, NR1D1, ANXA5, UNC119B, CTNNAL1, ARHGAP8, ZNF770, RHBDD2, EIF4EBP3, TRPM1, IL5RA, PRKAR2A,
NUP155, LRRD1, U2AF1L4, TIMM10B, HSD17B4, MYH14, STEAP3, PLXNA4, TGM2, FIP1L1, C10orf143, CNGB1, TSHZ1, CTH, TUBGCP4, ENDOG, RHOT2, RASA1, MCOLN1, L1TD1, DDRGK1, C1QTNF8, TMEM18, CD163L1, EDRF1,
NIPSNAP3A, DDX43, RIBC1, FPGT, SNX8, ESR2, CCS, ATP5MF, C19orf48P, MALT1, ZNF445, IPO4, BCAR3, ZFHX4, GNAI2, TSSK6, GAMT, AFF3, TMEM209, LRRC36, EZR, NLRP12, CD1C, ODAD3, NAPA,
ACSL5, NOP10, HCFC1, TMPRSS11A, SLC46A3, P4HA3, CAMK2D, COX19, ZNF665, HDAC5, SFRP5, REXO5, COPG2, SUMF1, CMTM2, CENPI, BATF2, DIRAS3, PAQR9, AIPL1, PLEKHG6, MYC, KDM5C, PIEZO2, FBRSL1,
KDM4A, ZBTB3, FRMD5, USP7, XKR7, ZC3H11D, SBDS, MAPK10, DUSP10, FLT1, TAPBP, HOGA1, UGP2, RWDD2B, ZC3H12B, SLC71A3P, ABHD18, TUBB6, ZMYND19, DEPP1, SPMIP7, IL36A, RPUSD1, NGLY1, METTL2B,
RSL1D1, MTURN, NCR1, EGLN1, VKORC1L1, OSBPL7, CLDN10, ALOX5AP, ERN2, SLC19A1, SLC35E3, CHD8, CYS1, SEMA3F, HTR3A, CIZ1, DDX41, RNF166, RAB39A, PIGZ, PI3, CIMIP2A, TMEM121, USP39, MFRP,
GLRX, MOGAT1, TMEM150A, ENDOV, GADL1, ITGB8, NAT9, TTC4, DENND2D, SLCO4C1, DRC5, PALM3, INAVA, TNPO3, LSM14B, HACD1, RBM12, UCP2, BRCC3, NARF, ZNF566, CCDC33, TXK, ANKIB1, EDNRB,
LRPPRC, SLITRK5, CHERP, H2AJ, AAGAB, PITRM1, CLN6, LVRN, RECK, PTGES3, AMD1, MYBPH, MTERF2, ADGRB1, PLEK2, RBMS3, FAM20A, CT47A1, TMEM126A, ORM1, MFSD8, SQLE, UBA3, ALKAL2, GNPTG,
TCF7L1, TTC21B, HNRNPAB, EFCAB11, ZNF639, COL17A1, SOSTDC1, WDR81, ASB10, GZMH, EEF1D, BRD1, LMF1, DMTN, C19orf47, IRF2BP2, THBD, MYF6, RPS16, OTX1, HORMAD1, CCNB2, IRF2BPL, DLG5, SLIT1,
TRIM47, NCOA2, GADD45B, UBA2, ABHD15, METTL6, ACRBP, CSF1R, FAM241B, ANKRD36C, GHRHR, BCLAF3, NFKBID, TNFRSF18, PRM2, TREX1, ATXN7L1, SLC26A4, MFSD6L, WDR88, CYB5R1, NFKB1, CDK7, ANKRD31, KLF11,
LPGAT1, NOTCH4, RASL10A, SKOR2, NCSTN, EPHA2, BRD7, CFAP184, MAOB, FOXP2, SLC47A1, QTRT2, SHLD3, ACLY, PTTG1, ZNF263, C17orf100, CNTN1, HSPA14, PGCKA1, B9D2, SLC9A2, NUDT7, CH25H, COA5,
ZNF229, IPO9, USP11, MTMR10, CNIH3, ZFAND5, SESN2, ATN1, KIF5A, LETM1, NOX5, PACRG, TCF4, EED, AUNIP, MCM8, UGT1A3, SYNGR4, NACA, ZNF205, RSPO1, EID2, CCDC88A, SPATA21, NELFA,
LCNL1, SFXN2, OTULIN, SLC25A11, STK32B, EFCAB14, HRK, FAF2, TUBB4B, SLC35E2A, PSMG4, HBEGF, WDR89, EIF3H, PKN3, NT5C1B, RAB7B, AKR1B1, SVBP, HGD, PRSS55, COQ2, ADRB1, GATAD2B, EBP,
MMP16, PIK3CG, ELP6, MARCHF1, PDHX, METTL22, BORCS7-ASMT, ZNF136, ADGRD1, TSEN2, SUV39H2, TRIM21, PLA2G12A, GPRIN3, SNTG1, EFCC1, RNF181, KRT19, NDUFC2, PKMYT1, MSR1, SH3BGRL, JADE1, MXRA8, CCAR2,
COL7A1, NEUROD4, STPG1, ANAPC1, DNAJB4, KCNQ2, ZNF662, MIS18BP1, ADI1, CLSTN1, UBE2M, LTC4S, NUP58, MS4A6E, THAP2, PPIP5K2, XIAP, CCL1, SLC35F4, EDEM1, TOMM6, TNP2, TNFAIP6, SPTLC3, RAVER2,
ALKAL1, AKR1C1, NDUFV1, SDF4, SDR39U1, KCNC4, SLCO1B3, PRDM1, UPP2, CCDC112, MEIKIN, RAP2A, LTB4R, STARD3NL, TRIM62, CHCHD3, CTNNA2, MS4A15, JPT2, PABIR2, WNK1, SRSF4, TMEM50B, ASPNAT, KLHL13,
PTRHD1, CPLX2, USP14, CGN, ARFGEF3, TRPC4AP, ADAR, CCZ1B, RDH5, ACER2, H2BC13, ZNF687, SNAPC1, POR, LRRC8C, ITGAM, PALS1, SIKE1, GPX1, PTGER3, ARPC1A, FAM186A, TRAIP, YWHAQ, ZNF668,
MMAB, PGM2L1, FYRD1, SMG6, TRAPPC2B, HEPHL1, MMRN1, GIN1, PTPRQ, CHRM3, PET117, POLB, PUM1, AKAP10, CSPP1, RUNX1, B3GNT8, AFAP1L1, CHP1, CPSF7, SOX7, DAAM1, RB1CC1, PARG, EHMT2,
KTN1, TRAPPC13, ACMSD, PTGER2, SHQ1, MARK2, TSFM, RTF1, ZNF736, HESX1, SYNPO2L, EXOC6B, MEF2A, BCL2L12, HBD, FBXL19, NEU3, SUSD3, ZNF680, TRERF1, FITM2, SSTR2, NME7, PANK3, ATP5MC3,
YIPF4, SEPHS2, NUMB, SMAD4, ZNF22, PSMC3, PWP2, FSCN3, SLC4A10, FEZ2, RAD54L, ZC3H7A, ZNF543, DYNC2H1, ERLEC1, ZNF81, PLSCR5, ERGIC1, NUP54, BCL7A, DRD2, TXLNG, SHFL, USP15, ZSWIM1,
ITGA4, GPRC5A, ZCCHC18, NDUFA8, MYCN, ZKSCAN8, RHBDD1, STIM2, SERINC4, PNPT1, CFAP119, GPR156, NANOS1, LRRC46, COL18A1, ARL4D, MEGF8, ZNF182, MAGEH1, PRDM2, UBA6, BEND7, MZF1, HSPB1, PZP,
SYN1, GOLGA8M, NTMT1, NLRP6, NUAK1, TAPT1, RNF17, STAT3, COPB1, CDH5, FDX1, ZBTB49, PPP1R11, TCF7L2, NHP2, TLE1, NMB, HAAO, PIAS2, YPEL2, KRT7, RFTN1, PSMA5, MLX, LIN54

Transcription factor: CEBPA (CCAAT enhancer binding protein alpha)
